Organism: Mus musculus (genes given as human orthologs)
Source: Harmonizome dataset ENCODE Transcription Factor Binding Site Profiles
Set type: transcription factor binding site profile
Association: gene-transcription factor binding site profile associations by binding of transcription factor near transcription start site of gene in cell line
Measurement: transcription factor DNA-binding by ChIP-seq

Genes (2160):
NTN3, LSM14B, KLF3, RBM3, SLC39A10, KANSL1, PEX10, CDK17, MLXIP, EIF4E, KPNB1, NAA40, ATP6AP2, RREB1, PLA2G12A, SSTR2, DTYMK, IMP4, BNIP3L, MCUR1, RRAS, MIR148A, RPL11, RAB20, LAMA5,
BNIPL, LSM4, CDC42EP4, ICAM4, BRDT, PDHA1, CEP95, PDCD2L, RIDA, IGF2R, ARHGAP35, PRPSAP2, NATD1, GNB2, PSPC1, PES1, MAP2K3, METTL5, NXF1, PUS10, ENOX2, MRPL41, LMTK2, CCDC120, C1orf174,
PRKCE, LRCH4, FANCA, SPPL3, KHDRBS1, DACT3, PDXK, HEBP1, FRAT1, MIR22HG, RMP64, KIDINS220, MPV17, ENDOU, AMD1, PLA2G6, ALDH3A2, DNAJC3, C19orf53, PARVB, NAGK, CMIP, BID, GTF2F1, PPIP5K2,
SDAD1, FLCN, ARL3, LRRC8A, GSTT2, HS2ST1, C9orf85, RAB3IL1, LCORL, PDP2, CEP43, RNF138, SLC1A5, PI4KA, NUP188, EME1, KDM6B, SAPCD2, DCPH1, STIL, LST1, GP1BA, ATP5MC1, KLHL28, ADAMTS6,
LATS2, ABLIM3, SLC39A11, RANBP10, RINT1, AP2M1, KLF10, LRRC58, FDX2, NDUFB2, PRPF3, GMFB, MICOS13, BHLHE40, FKBP1B, EIF1, TAGLN, ATRAID, CRLF3, GLMN, MAD2L1, ATP6V1F, MED11, NSUN6, SCARNA17,
DEPDC1B, EML4, PLAUR, MIEF2, ITPK1, PGS1, RUFY1, SURF1, DNALI1, PTPRS, HUS1, SLC25A16, EIF1AX, RHOB, GPR146, DNAJB11, HDGF, SAXO6, CC2D1B, CPLANE1, CHD1, BRF2, AARS1, DBI, FSCN3,
RIOK2, ATP6V0E1, BLOC1S3, MAPRE1, SLC25A10, MTCH2, GALR3, ACTN1, C16orf86, PDE12, MIR345, SOCS2, STC2, DHPS, CLN5, INTU, AKIP1, FARP2, CNST, PTMS, PEX1, PHF20, MIA2, ATP6V1C1, PRKAG2,
MEA1, LIPN, MAPKAPK3, FBXL17, C12orf43, BCS1L, EXOSC1, ERBIN, HCFC2, DCAF13, ABCF1, SMG6, CYTH3, RSBN1L, KANK2, IL18, ST13, GSE1, ANKRD10, GCFC2, ARHGAP12, NAA80, DBP, CFLAR, IRGM,
NEU1, EHHADH, ALKBH7, HSCB, MTREX, SFXN2, ATF2, CTNS, METTL25B, LRRC24, DDX11, GRPEL2, UQCC5, SIRT6, B3GNT2, ALAS1, LAPTM4A, AMD1P2, MCMDC2, COPZ1, SLC61A1, SGTA, HPS5, CANX, KLHL24,
DYNC1H1, GADD45G, CYRIB, KLF6, CD164, RNFT2, CAND2, NHEJ1, MANBAL, CENPP, ASPM, ATF4, CEP57, ENOPH1, POLR1G, BRPF3, ACY1, CHEK2, RPS6KA5, GAPDH, OSTM1, SPRED1, NOL8, CENPQ, CISD2,
GTF2IRD1, GAREM1, CPT1A, SNORA64, ATOSB, NELFCD, GIPC1, CPTP, NNT, TARS1, SCAF8, PARP11, CWC25, MEPCE, AP3D1, DHX40, RFESD, CAP1, GLYR1, IRAK4, SUZ12, MRPS18B, KIF3B, BAZ2B, DDX39B,
SMAD6, RNF41, DLG1, MIEF1, ACBD3, STARD4, SEPTIN5, CLIC1, SPATS1, COX6C, RAB24, MGAT4B, RBBP6, NUDCD3, MBD2, GTPBP2, GOLGA2, PIAS2, PRDX4, MIR383, OXNAD1, PTPN7, RPL13A, ACTG1, PHB1,
COA3, MRPS18C, EIF4EBP2, REC8, POLH, PPAT, SUV39H1, POLR2H, KIAA0586, TBC1D13, KBTBD3, LRRC39, SGTB, SACK1G, PUM2, SORD, DOT1L, RAB21, SHFL, F2, MCRIP1, GGA2, HDHD5, EIF4G3, PLEKHA8,
CETN3, DCAF4, PDXDC1, CGN, MOGS, ATF7IP, NTMT1, SNORD32A, SLC18A1, SLC37A3, NUCB1, SHF, TIMM29, PRKAR2B, CTNNB1, MTDH, MTTP, LDB1, LY96, AATF, FANCC, SPRYD4, COX20, AIMP2, GLUL,
RPL19, ARRB2, FN3K, LEMD2, NAPA, FERRY3, LIG3, SNAI1, CTU2, NRROS, DPM2, DUSP1, PLSCR3, C1QTNF6, VMA22, SLC26A11, PHF20L1, SRFBP1, HBQ1, GET3, ENTR1, ACBD7, RPL23, DLEU2, NUP54,
RAB31, MTG1, CBFA2T3, CIMAP2, SMAGP, MAPRE2, MCCC1, PSMB9, ANP32B, SLC12A9, CNPPD1, RTN4, RNF185, SUB1, SSR1, CTXN1, FBXL3, HECTD3, DQX1, JUNB, SMIM11, BBS9, PPP1R1B, SNX8, REC114,
PTPRVP, MCFD2, SNORD35A, ORMDL1, SBNO2, DEDD2, ATP6AP1, PHLDA3, PTBP1, PEX13, SNX20, GLO1, SNN, SNIP1, ADGRG5, GPSM3, PSENEN, FBXO22, PBLD, DNPEP, LGMN, NOL11, RMI1, ATP6V0D1, SCD5,
HOMEZ, EXOC6, INTS6L, GID4, SGO1, ASPSCR1, RABGGTA, FOXP4, METTL17, SMTNL2, SLC13A2, HCFC1, ARPC5, PBXIP1, AK7, ST3GAL5, PHF8, BCORL1, BMPR2, ADGRF3, NEK2, H2AZ1, RGCC, IRAK1BP1, POP7,
RHOT2, SOS1, NDUFAF2, PPP1R14B, NAGPA, MRPL27, RSRC1, SLC38A6, PARP6, GATB, BLOC1S1, DDX55, MRPL2, LMBRD1, ABHD8, MRPL51, EIF3A, CFAP58, RUSC2, BNIP1, SLC49A4, WASHC4, HDLBP, RPUSD2, CHAC1,
DNAJC12, ATP5PB, CDKN3, WASHC5, FLII, DDX39A, EXOC1, MMS19, KLF1, NR1H4, PGP, OR1E2, NUDT5, POLD4, GNPTAB, GGNBP1, PPIB, FNBP4, MXD4, SNORD17, CNDP2, KLC4, GDI2, L2HGDH, BATF,
FGD3, PNPLA7, DUSP3, PAICS, SAE1, MBTD1, SELENBP1, MBOAT1, PIP5K1A, ILF3, CTNNA3, GTF2H5, POMP, LMBR1L, EEF2, SBNO1, GYG1, RBM48, COQ4, ECI1, GLMP, RNF11, ACTMAP, GLB1, HPS3,
EIF2S2, SAAL1, MRPS34, PATL1, PARD6A, RAB3A, RPPH1, CCNT2, CLK4, RCBTB1, FKBP11, PTPDC1, NUDT9, MINDY3, ERCC8, RNH1, SLC25A22, S100A6, ABO, CS, RAD9A, HSD17B7, SARS1, GIN1, ANKHD1,
HAPSTR1, GINS4, HNRNPD, CAMTA1, NDUFS7, ARFGAP3, SLC46A1, ATF6B, KLF5, LDLRAD3, STK4, EBNA1BP2, POP1, ELK1, SLC25A51, DCUN1D1, MLLT1, HOGA1, AP1G1, SEMA6B, NF1, COLGALT1, SLC25A43, FBXO5, MFSD11,
SLC47A1, COTL1, EIF2S1, ERG28, GABBR1, CMTM3, SNX10, FHIP2A, NOP2, CAMKMT, SCAF1, MTERF3, EIF4G1, PSEN1, OAS2, BLNK, RBM19, ADHFE1, RGS14, PTEN, NFATC3, POLDIP2, FNIP2, STOM, AIP,
IFI27L1, AARS2, RBM15B, ANAPC16, COQ10B, DMAC2, RPAP2, COMMD9, BHLHA15, HEXA, CCDC181, ANLN, SRSF9, CFAP418, SUV39H2, FKBP5, SELENOW, CARD19, LRIG2, SLC35B4, NDUFAF7, KDSR, BLM, KPTN, GPATCH3,
RBM4B, POLB, KANSL1L, ELF4, ATM, P2RX7, MTCH1, G6PC1, CUL5, NAP1L4, SUPT3H, NSMCE1, SMARCD2, SERINC4, NPAT, MGAT1, LMNB1, CACNA1F, PSMA7, BRD4, FDXR, BCDIN3D, HDAC7, SNRPA, EIF4H,
B3GNT9, PLBD2, KPNA3, SLC30A5, SAYSD1, SLC25A33, OSGEP, DDX3X, GCAT, MED13, CD7, OSBP2, HSBP1, CTSL, NAA30, PREB, RAB3GAP2, PARP2, SNRNP25, SNORD45B, KAT14, SMG1, PEX5, F8A1, SLC20A1,
SLF1, NUMA1, TAP1, HERC1, DDX27, LZTS2, ATR, RMND5B, SOAT1, SMYD4, LAMP1, HS1BP3, NMNAT3, MIEN1, PSEN2, MRRF, MED23, QDPR, STK16, BCAR1, PRSS41, CEP162, ATP6V1A, RIMOC1, STUB1,
CYB5D2, DUSP12, GCSH, ORC6, HBP1, CLPP, PPA1, PHKG1, CCDC43, IP6K1, ARHGDIA, CLINT1, ARSA, ABRACL, VPS26C, CEP128, SWAP70, PLTP, ADCK1, MIR142, NR1D2, OTOS, HRH4, COMTD1, SNX2,
IL3RA, PC, NANP, STAT5A, SPACA9, DHX35, HLX, FANCB, PPM1A, CIMAP3, LACTB2, PKNOX1, TENT5D, ACHE, ODF2, RIT1, NLN, ORC4, CFAP57, CBR4, MAP2K2, PIGQ, MEGF9, PDE6D, RPS11,
SNX32, DHTKD1, ACOT2, CNBD2, TEDC2, NCKIPSD, RNF181, CD24, KHK, STYXL1, CFAP53, FGF11, SLC12A7, HAPLN2, RANBP2, ANKRD16, SEC16A, SMDT1, SIPA1L1, ATP6V1D, PARPBP, PRRC2C, KBTBD4, GOT1, DCAF7,
FBXO33, ATP2B1, CRLF2, SPRR2E, IL6R, SNAP29, SLF2, LRRC59, DDIAS, PEX6, MTFP1, MAN2A1, RRAGC, PFDN2, CUL3, SWI5, HCFC1R1, BTF3L4, SNX18, AP1AR, ABCB6, DSN1, RIPK3, PPCS, DENND6A,
NAGA, OSM, PHLDA2, SPRYD7, RPL34, CIPC, POLR3C, ACAT1, NRBF2, SPINDOC, MMP27, BRD2, DNAJB9, RC3H1, SUPT7L, SLC26A2, BAX, MRPL36, DGKQ, IMPACT, RSPRY1, BTBD8, IL4, ATP6V1H, PSMB3,
RRN3, PMS2, CREB3, CACYBP, EFTUD2, B4GALNT2, MCAT, BAZ1A, DUSP19, PTPA, GNPDA1, MYDGF, PPP3CB, CCDC61, MRGPRE, EIF1B, CDKN2C, CLN6, CENPK, SIK3, DDX5, DYM, KDELR3, NME3, PPP5C,
MCM2, MCCC2, STAP1, KCNN1, EME2, SEPTIN11, SCAP, GBP7, SYT14, PAXX, EGLN2, MLLT10, PAK1IP1, PER1, SNX16, GIT2, RARA, PTCH1, EDEM1, FAM117A, CDK4, ABHD10, LYAR, LYPLAL1, SUPV3L1,
SMIM1, GALNS, RALYL, SNORA21, STXBP5, CBS, PBDC1, ARL15, CCDC85B, FGFRL1, PLEKHH3, PPP2R5C, RP9, CHSY1, ABCA1, DOLK, CNOT4, ANKRD13A, CRYZL1, ABCA3, CNMD, JTB, PIAS4, CACUL1, CALR,
HMGN1, RAB5A, RUVBL1, PNPO, CCM2, RAB40C, SQSTM1, HELQ, LIN54, SLC35B1, ADH1A, IL1R2, DGKD, SPCS2, SELPLG, TBC1D17, EDRF1, SNORA20, EFEMP2, NIBAN1, RBM38, LZTR1, ISG20L2, NR3C2, NUP93,
HNRNPUL1, RAB22A, RNASEK, CRISP2, RETREG2, RHEB, LNPK, MIR5100, GOT2, RDH11, PSMB1, ATP7A, C8orf82, ORAI3, ATIC, NOL6, GNS, CCDC126, UQCC6, PCGF2, PSME3IP1, NEDD4, SLC25A12, PPM1B, CEP63,
ABL2, INTS6, ANAPC13, DPH1, TADA1, RAD50, ST3GAL1, GNL3L, CENPH, ATP5F1A, PAX9, GTF2H1, FAM50A, RUSF1, PBRM1, GTF2E1, FAM168B, NDUFS3, RABGAP1, SKA3, SCARNA2, POGZ, SLC51A, CHAF1A, PPP3R1,
PI4K2A, OCIAD1, PELP1, OTUD3, OMD, RPA1, PRR15L, BLMH, CYBA, SRR, LPIN2, SUSD6, KICS2, OSBPL1A, NDFIP1, MEX3D, MSI2, ECSIT, LYPLA1, LAMTOR1, CLTA, PHC3, SNORD90, CCNYL1, CBARP,
LRTOMT, PDIA2, METAP1, MAT2B, PFKM, RFC3, C1orf198, FAM53A, ALDH7A1, CRK, HOXC6, FAM174C, BRK1, COMMD10, ARHGAP45, LYSMD1, NAPG, LTAP1, PRKCD, SNORA70, CFHR1, IL1R1, PMF1, MID2, CCAR1,
MBD5, DNPH1, FDPS, CNTD1, HLA-DMA, GNA13, ABHD11, NR5A2, OGFOD3, CLUH, RPL35, CUEDC2, DNAJC13, CITED4, SCYL1, ANKRD12, ACSF2, PRELID1, SLC38A7, DVL2, SERF2, CLCN2, FAM162A, OSBPL11, GNPTG,
PDLIM5, SLC35D1, ACOT6, RUNX3, FNBP1, FUCA1, XTBD1, SKI, AMDHD2, POLR2A, SMNDC1, NR6A1, LAMTOR3, SLC5A6, SLC39A8, ANXA6, LRP8, GAA, POLR3A, KMT5B, PCID2, RPP38, ICA1L, RUNX1, LGALS9,
FAM221B, SNX30, ALG1, SPIN1, POM121, KIF20B, STK10, HCLS1, GNB4, HYAL3, HACD4, GPR132, PHYHD1, RSL24D1, MIX23, PARM1, LARP1, GRIA2, RAD51D, DDX21, HNRNPA3, PPIF, DERL3, SLC4A1AP, GPSM2,
SRSF10, AKR7A2, RAB11B, PRPF40B, EPB41, E2F6, ENKD1, UTP4, STT3B, CRP, RIC1, SREK1IP1, SUCO, RHOA, CEP290, SOCS5, METRN, SUMO3, RTN3, MLX, AMZ2, LSM1, RASSF3, LAMTOR4, STK38,
KDM4B, RBM18, FXYD5, ATP6V1B2, HNRNPH3, ALMS1, IER5, GBA1, MTMR2, PSMD9, TAF4B, SNX15, CDC6, FBXL2, DOHH, RPS28, AIMP1, DERL1, BEX3, HOXC10, CDK20, KBTBD2, RAPGEF3, B3GALT6, LSM12,
MTA1, CWC27, SMAD2, MAX, MBD6, FBXO10, SLMAP, MINDY2, P2RX4, CTSB, ADAM1B, ATP6V1G1, GLB1L, SLC38A2, SNORD33, SLC33A1, RCCD1, CCDC167, EFCAB8, ATG10, GOLGA7B, EIF4A1, RALBP1, RPL30, GAS2L3,
BTBD7, KAT6A, CBX8, SLC19A1, RAB9A, DTX3L, KIF22, PLIN2, PYCR3, CHPF2, SLC25A40, FBRSL1, PYCR2, ABHD17B, PRXL2A, JADE1, FASN, IRS2, HAGH, CFL2, PABPN1L, MRPS24, SYNJ1, QKI, RBBP4,
MARVELD3, HSPBAP1, HIF1A, HSF2, NANS, SPHK1, LRRC1, SLC35E4, AFG1L, DAPK3, HMOX2, RPP21, RAI2, HOXD12, COPRS, C12orf56, ACAP2, CD320, LRFN4, MARCHF8, SEC61A2, PET117, GABARAP, DNAJA3, ATXN3,
RAB1A, PPRC1, SGSH, DCTN4, CSGALNACT2, ATF1, SLC10A3, RABGEF1, ANKFY1, SLC22A3, ADAM10, SH3TC2, AKAP11, DPAGT1, PRMT3, SLC35B2, ABCC10, SHMT1, DTX3, NME1, PLXNA3, CAPN7, ALDH1L2, MAGT1, TASP1,
GTF2A1, AQP8, CNPY3, NAE1, MORC2, CLK2, SLC25A29, SNORD45C, GDF9, SCAPER, GNAI2, SLC35F6, RPUSD4, IGF1R, GLRX2, PCNT, SLC33A2, TSPOAP1, MRPL34, PEPD, LMLN, ARHGAP1, PICALM, MEX3C, GALK1,
ARPC3, LAMTOR5, SLC4A2, SUGT1, RC3H2, MTMR14, MMAA, HACL2, EIF4B, RSU1, NAT8, PTP4A2, PLN, MAFG, FAF1, BCAS2, CERK, SGPP1, ANKRD24, MIR762, SNORD1C, HEATR5B, MAFK, FIG4, OTUD1,
PDLIM2, MANF, DNAJC24, ISG15, MPP2, ARRDC3, BSG, NCSTN, ALDH6A1, LRPAP1, PRPS1, PHOSPHO1, STK40, NMT2, E2F8, DTNBP1, SPART, SELENOH, FAM169BP, CCDC9, MAP4K1, SRP68, STAT3, SLC16A1, SEC23IP,
NRTN, FAM76B, NFKBIE, LAMP2, PTPN23, SC5D, DCTN2, NXN, RABL3, CPEB4, MCMBP, CHIT1, DDX19B, SNORD12, CSNK1G2, APBB1IP, RRP7A, CIAO1, MAPK8, SLC66A1, BTRC, PLPP7, FKBP14, TAF6L, FAHD1,
MPI, SH2D5, ATG5, PFDN5, KIAA0825, PRCP, RNF166, CPEB2, SEC24A, NEURL3, SNAPC5, TAMM41, FCHO2, MTIF3, NUP37, MOB1B, MBLAC1, LRRC3, ARHGAP15, PLD6, STX4, MARF1, PUS7L, ARL8A, TAPBP,
SLC16A3, PAIP1, CFI, BOLA3, STX2, MDN1, PYURF, ENTPD8, RMC1, KLF16, EIF3F, ST8SIA4, LRPPRC, BCCIP, KLRG2, PPP1R11, PPP4R1, PPT1, LIN52, ATP5MG, HSDL1, HNRNPLL, DHX9, C6orf89, SLC25A44,
KLF11, OXCT1, NME4, BCL2, AVPI1, GIGYF2, MKNK1, SYNGR1, PCYT1A, SIDT2, NRGN, GTF3A, COXFA4L2, MAPK3, AK2, SEC11C, CWF19L2, MSTO1, TAP2, HPS1, SNRPB, ANGPTL4, CSNK1G1, ATP13A3, C4orf17,
C2orf42, SAT1, HOOK2, NAV1, CIB1, GRN, MIDN, RNF146, RAB11FIP3, AP5Z1, SCLY, HYPK, G6PC3, AP1S2, RPLP1, ORC2, INTS11, ARL5B, ADI1, ADAR, AHCTF1, RNASEH2B, LCMT2, NDUFAF6, GDPGP1,
EGLN3, KLHL22, SNORD34, DDT, CDC123, PIP4K2C, LIPE, AOC3, FAM13B, LZTFL1, SNORA23, PJA2, SLC25A32, DNAAF19, AMMECR1L, ELOVL5, KCMF1, FAM241B, PWWP2B, COPS7A, CD46, MICB, MYL12A, DPH2, JMY,
CRYGS, PMM2, PAWR, DBF4, EP300, ERV3-1, PITX3, SEMA4B, NDRG3, AGTRAP, RAB11FIP1, AKR1B1, SRD5A3, PIGW, SLC16A13, FMR1, ALDH9A1, HES2, FADS1, MAPK7, CRAT, MAP2K4, KRTCAP2, NDUFB10, TRIR,
SENP8, SEH1L, COMMD4, DOK4, QTRT1, PTDSS1, CDC25B, DNAJC16, MTSS2, KCTD5, GADD45B, SRSF3, SRM, CNOT8, SIRAL1, CDIP1, DPP7, AKAP8L, BAG5, HIVEP1, CCDC22, MRM1, KCNE3, ARL8B, ARHGAP17,
ASXL2, SPG21, KIAA0513, RENBP, NDEL1, SUPT16H, ATG3, TAFAZZIN, EXTL2, NR1D1, RAN, PRPF39, PTP4A3, COG2, FBXL5, MC1R, PLSCR2, ATP6V0B, CFDP1, PGRMC2, AKAP1, OSBPL2, CLN3, ALDH3B1, DHX29,
SLC10A5, ACD, HMGN2, FAM107B, APEX1, DDIT3, RHEBL1, ADNP2, PARD6B, CSTB, FUBP3, AHCYL2, SIRT1, RBKS, RNF115, SH3PXD2B, GNL3, COA8, IFT88, PARP9, BTBD9, EDEM3, BCL7C, GYPC, TMEM250,
PIKFYVE, KDM3A, MIR203A, SWSAP1, PTMA, LUC7L, CAPN10, CPA3, SETD4, DNAAF1, MRPL55, GSKIP, MYO19, ELAVL1, KCTD20, CSF2, COA7, MIR484, CIART, PDCD2, KAT7, PQBP1, ACOX1, PGPEP1, MOG,
RCOR3, SLC36A1, DEGS1, RCAN3, NRARP, RAP1GDS1, BMP2K, ARMC5, NUCLEOLIN, SNX12, BCAS3, SET, DBNL, ACER3, MRFAP1, SCP2, VPS35L, CDV3, EIF2B2, NAA50, GNG7, DYRK1A, CEP120, CD151, MARCHF7,
SLC43A1, KRI1, NFX1, MAP2K1, CDK7, MIRLET7I, NACC1, NT5DC3, NRDC, NIT1, SELENOK, MYEF2, RGL2, NDUFA7, HDAC5, ADISSP, ARFGEF2, CCNT1, CLCA1, DIP2B, PPIL1, NADK, GPHN, POLR2G, KRTAP12-2,
ARAP1, SELENOF, ACTA2, PSMB10, HDC, PCM1, KHSRP, POLR3D, KIF2A, IDH1, DNASE1L1, DHX36, CASKIN2, DPP8, MOSPD1, PYROXD1, ALDH2, MFSD1, EIF5A, CLTC, KIFC1, IFNAR2, INSIG1, LY6G6F, SEC62,
TRMO, COMMD3, ENO2, CNPY2, SMCR8, HMGCL, PKN1, LAP3, EMC9, HSP90AB1, HNRNPM, EPG5, HERPUD1, FGFBP3, SCAND1, PSMA4, PDK2, BAG4, SWT1, EIF5B, FOXN2, HEXD, SLC17A5, HSPA8, CARNMT1,
HNRNPDL, CMTR1, RNASEL, HMBOX1, MTHFR, CUL4B, E2F1, CTDP1, PSMG4, KAT5, PTGES2, RPAIN, DCAF11, NAPEPLD, CISH, SLC52A3, PLA2G4A, SMC3, STK17B, MYO9A, STT3A, SCRT1, PRKCSH, CREG1, SHPK,
E2F4, CCNH, SYCE2, GPS2, EAF2, PRSS35, RDM1, MUL1, LRP12, STMN1, SDF4, ADGRE1, GPR151, PPP4R3B, MCRIP2, F5, SLC30A7, SPC25, CBX6, HROB, COX5A, PCED1A, RIPOR3, NARF, HSPA9,
STRN, C19orf47, MANSC4, SMIM20, BPTF, SUMF1, SURF2, SEPTIN2, HACD3, APOO, NAT10, CHM, KDM6A, ATOSA, ASCC1, ANGPTL6, RUBCN, NME2, KLHL21, C3, EXO5, ARMC1, MAZ, MMUT, AGT,
ATL2, IMMT, PUS1, BTNL10P, FBH1, VPS50, PANK3, GOLGA7, BNIP3, SKAP2, ESPL1, C2orf76, RASGEF1C, GPX8, SLC35H1, PDE4A, ANG, ARL2, ING5, PLSCR5, MCOLN1, MTARC2, PIK3C2B, MTX1, PMS1,
SLC25A13, MED28, DUSP7, MXI1, CYP20A1, ABCG4, LRMDA, PA2G4, PFN1, PPWD1, BMI1, NEAT1, RAD9B, PIM3, PALM3, MAP4K3, GET4, CORO1B, NUTF2, DNASE2, CNNM2, SLC25A14, MAN2C1, RPL7L1, METAP1D,
PON2, GUSB, SNORD35B, DOCK2, NDUFV3, TOGARAM1, CTSA, GPATCH11, SPG11, APOBR, ATG14, CCM2L, CAPG, SYPL1, NUP35, PDCD6IP, NUP88, BTG2, DPF1, GPT, FADD, SMAD7, STEEP1, RALGDS, MICU1,
MRPL57, AGAP3, LONP1, CHCHD3, MED6, PLCG2, MIS12, PLEKHO1, SLC25A46, IL17D, CLCN6, ATP5IF1, SERAC1, CYBRD1, GORASP1, PKD2L2, MCM7, OR8G2P, ANKRD40, RELB, MLLT3, SLC7A11, CLCN7, FOXRED2, ANAPC7,
DAZAP2, SGMS1, CUL4A, LDHA, POGLUT1, DPH3, PLD3, RPS6KA2, RNASE4, CFL1, CENPC, LDAH, MAP1LC3B, IER3IP1, PRDM4, REV1, RNF10, PORCN, PNRC1, MAPKAP1, CABP1, MUS81, HMOX1, SLC37A4, HOXC4,
RHNO1, FANCF, SLC16A6, HNRNPK, SNX13, RCHY1, ELL, CLNS1A, STAT2, SDE2, DENND2D, METTL3, ACAA2, SLC35E3, FEN1, SAP30BP, KDM2B, PXT1, RBM15, EMSY, CERCAM, MDH2, HNRNPH2, DEFB119, LFNG,
OGFOD2, CCL25, GATAD2A, SS18L1, RECQL5, FNIP1, SAR1A, ADRB2, MNT, ADIPOR1, CHAF1B, QSOX2, ADGRE5, GOLGA3, AKAP10, PRAM1, SLC35A5, DMAC2L, LNPEP, BRAT1, PIGP, PRELID3A, NPM1, RPS26, IPO7,
DAP, MFF, HEXIM1, RABEP1, OSER1, FBXW4, TARS2, BABAM2, MED13L, RTF2, SIAH2, MLF1, PDZK1IP1, DERL2, PMPCA, CTSD, ACP2, GLA, PREPL, NSMCE2, CSK, MTA3, RNF17, CORO7, PITRM1,
NXPE2, NEURL2, NOLC1, CCNG2, ENPP5, INTS9, CTNNBL1, AP4M1, SFMBT1, IDUA, INF2, CUTA, ODAD3, RBP1, SLC17A9, CHCHD1, CEP83, AK8, MPND, AKT1S1, ARMCX3, ORAI2, ADNP, MYBBP1A, HERPUD2,
NFKBIB, PTBP2, SPRING1, KTI12, PLOD2, BBC3, TATDN2, ATPAF2, GDF3, PPP1R27, AFF4, ESRP2, CREBRF, PSAP, RPL8, CATSPERD, FOXK2, WDCP, RASAL1, COPA, DNAJC8, ATXN2, NUS1, FBXO7, PNISR,
PECR, STXBP1, ERCC3, FAM76A, CYP27A1, PCBP1, LONRF1, SCAMP3, EHMT2, MRPS18A, ERCC6L, KIF5B, PPP1R12A, CLMB, CFAP20, ARL5C, ACSL3, BCL9, SLC25A36, SIRT2, NMBR, NUP50, ARSG, PLIN3, GALT,
SCARB2, RYR1, DEPDC1, B3GAT3, MAN2B1, NLRC3, CLCN5, EIF4ENIF1, CEP164, MED18, MATR3, PHETA2, RMND1, CHTF8, MAN1B1, MUTYH, FOXO6, RNF19B, SEPHS2, RAD51AP1, PLD5, MICALL1, ARMCX2, NAGLU, ANXA5,
ARF6, PPP2R1B, FAM91A1, AVL9, SRSF2, CLEC10A, MTHFD1, PSME3, FBL, RALB, B9D1, BACH1, ST6GALNAC3, IGFLR1, ATP6V0C, GFOD2, EIF3K, GLS, EP400, CASC3, FBXO25, EARS2, GTF2IRD2, COQ8A, FUCA2,
CLYBL, MRPL23, GCC2, RCAN1, AANAT, GAB2, DEPDC7, DTHD1, CAMKK1, ATCAY, NUAK2, QTGAL, MAPDA, RBFA, RAD51B, DRC3, EIF5A2, PKN2, FOXM1, ST7, ENO3, PAQR9, MEF2A, SPNS1, TAF12,
IRF9, EZR, NR2C1, COMMD8, SYNRG, ARMC9, KLHDC3, GPX1, NPTN, OSBPL8, SNORD104, CEBPZ, STX6, PPP1R13L, ITSN1, SENP1, MAS1, EGR2, PPP1R10, ATG2B, MOSPD2, TAF1C, TBC1D15, HASPIN, TAF8,
DNAJC18, OGDHL, PRMT2IP, IDI1, ATP6V1E1, CHID1, DTWD2, PAFAH1B2, OXT, NME6

Gene set: USF2_MEL cell line_mm9_1
